Organism: Rattus norvegicus
Source: Gene Ontology annotations
Aspect: biological process
Evidence codes: IEA electronic annotation; ISO sequence orthology; ISS sequence or structural similarity

Genes annotated directly (2):
- Grn (granulin precursor): involved in, ISS; ISO
- Sting1 (stimulator of interferon response cGAMP interactor 1): involved in, ISS; IEA; ISO

Genes annotated directly: involved in, ISO (4):
Gabarap, Ppp3cb, Mcoln1, Irgm

GO term: positive regulation of lysosome organization
Any process that activates or increases the frequency, rate or extent of lysosome organization.
Identifier: GO:1905673
Synonyms: positive regulation of lysosome organisation; up regulation of lysosome organisation; up regulation of lysosome organization; up-regulation of lysosome organisation; up-regulation of lysosome organization; upregulation of lysosome organisation
Parent terms: is a positive regulation of vacuole organization; is a regulation of lysosome organization
Regulates: positively regulates lysosome organization
